# negative regulation of fatty acid transport

Organism: Rattus norvegicus
Source: Gene Ontology annotations
Aspect: biological process
Evidence codes: IEA electronic annotation; ISO sequence orthology

Any process that stops, prevents, or reduces the frequency, rate or extent of fatty acid transport.

Genes annotated directly (1):
- Fis1 (fission, mitochondrial 1): involved in, IEA; ISO

Further genes annotated to more specific terms (8):
Atp5pf, Thbs1, Acsl4, Akt2, Akt1, Hrh2, Agtr2, Irs2

Identifier: GO:2000192
Parent terms: is a negative regulation of lipid transport; is a negative regulation of organic acid transport; is a regulation of fatty acid transport
Regulates: negatively regulates fatty acid transport
Child terms with annotated genes: negative regulation of icosanoid secretion (4); negative regulation of long-chain fatty acid import into cell (4)
